Organism: Homo sapiens
Source: TransmiR v3, literature

Repressed microRNAs (8):
- hsa-mir-29b-1: feedback loop; PMID 23939044
- hsa-mir-29a: feedback loop; PMID 23939044
- hsa-mir-494: Beas-2B, Luciferase reporter assay; PMID 37480691
- hsa-mir-34a: EJ;UMUC3, Luciferase reporter assay; PMID 33221743
- hsa-mir-217: PMID 25703328
- hsa-mir-29b: PMID 27832631
- hsa-mir-497: Nthy-ori 3-1, ChIP; PMID 35066776
- hsa-mir-149: EC9706, ChIP; PMID 35129056

Regulated microRNAs, direction not stated (1):
- hsa-mir-22: MCF-7, ChIP, Luciferase reporter assay; PMID 33582945

Transcription factor: DNMT3B (DNA methyltransferase 3 beta)
